Organism: Homo sapiens
Source: ChEA3 tissue library, fibroblast
Content: genes co-expressed with the factor in samples of this tissue

Co-expressed genes (300):
HNRNPM, SF1, CNOT3, SRRT, PRKCSH, ILF3, SF3A2, CHERP, PTBP1, SNRNP70, DCAF15, U2AF2, HNRNPAB, MTA1, ATXN2L, CLASRP, KHSRP, HNRNPUL2-BSCL2, SART1, PRRC2A, ACIN1, SF3A1, SRRM2, TELO2, SYMPK,
KHDRBS1, CTB-50L17.10, NUCLEOLIN, CCAR2, RAVER1, UBTF, CLUH, CEP131, BAG6, MDC1, PACSIN2, UPF1, PLCG1, TAF15, PELP1, H1-10, SNRNP200, GANAB, GTF2H4, HNRNPUL1, INCENP, PRPF8, SCRIB, VARS1, PES1,
HNRNPL, SPINDOC, FUS, EIF4G1, LIG1, GLYR1, STRN4, XAB2, SMARCA4, ZBTB12, ATP1A1, PRR12, TRIM28, PBX2, INTS1, CPSF7, DDX39B, SAFB2, RHOT2, HNRNPA3, TACC3, PRPF19, REXO1, CHMP4B, SCAF1,
KMT2B, NDOR1, POLR2A, HNRNPK, HDAC1, SSRP1, POLD1, PPM1G, HIRA, CAD, CARM1, DHX37, TCOF1, MARK2, NONO, LSM14B, UBA1, NELFB, MYBBP1A, DHX38, GRK2, NEURL4, DNM2, CASC3, AARS1,
PSMD3, CPSF1, TAF4, SMARCB1, SGTA, VAV2, ANAPC2, SENP3, DDX23, ANP32A, PHRF1, KIFC1, PPP5C, TOP1, CHTF18, ZC3H18, LONP1, PRCC, ATAD3A, PPP6R1, SMC1A, STIP1, ARHGEF1, DIAPH1, SMARCD1,
TRRAP, PPP3R1, SNRPA, EMD, RTEL1, SF3B2, OGDH, HCFC1, QSOX2, LMNB1, TMEM259, NOC2L, HNRNPU, SRSF9, GDI1, ATP13A1, CLSTN1, EIF3C, GNAS, H2AX, RABL6, TCF3, INO80E, NACC1, MED24,
MGRN1, CLPTM1, CHTF8, DNMT1, EEF2, SCAF4, TRABD, PTOV1, PTMS, RANGAP1, FBXL19, EDC4, SRCAP, HNRNPA0, RBM42, MED25, MAML1, RECQL4, HDGF, CDC37, RBM10, MYBL2, MOGS, ERF, SUPT5H,
PRKACA, ZNF598, LPCAT1, DGKZ, GSK3A, FBRS, GCN1, ARHGDIA, BAHD1, H1-0, NUP188, PCBP1, CDK11B, MTA2, ATP2A2, PLCB3, HYOU1, UBALD1, MYH9, MLLT1, PEX5, PPAN, DLST, LLGL1, CSNK1D,
CNNM3, TAOK2, TMEM201, CMTR1, HNRNPD, CBX1, CAPN15, LMNB2, RP11-22B23.1, CCHCR1, PCBP2, ARFGAP1, HNRNPA2B1, SUPT6H, CASKIN2, CSNK1G2, TNPO2, SLC2A4RG, ARHGAP39, POLRMT, DDX11, NCOR2, SETD1A, CCDC9, ZNF787,
MEN1, UBAP2L, USP5, EWSR1, YBX1, GTF3C1, ZNF777, RNF40, FANCA, BOP1, DGCR2, ZNF653, RAB35, HTT, PHF13, KLC2, PABPC1, RCC2, KDM2A, WDR6, KLF16, LRRC45, ATN1, SMG5, GATAD2A,
SND1, POLE, GNB1, HNRNPA1, CDC42BPB, USF2, MAZ, MINK1, CHD4, ZNF282, APP, MCM2, RRBP1, ATXN7L3, USP19, CEP85, PKMYT1, NCAPG2, UBE2O, SH3BP1, CTDP1, TAF1C, WBP11, DAG1, XPO7,
FBL, SLC4A2, RPL24, PFDN6, TAF6, PHF8, PPP1R12C, SREBF2, CHAF1A, CTC-281F24.5, NOMO1, OGFR, BRD1, MCM7, NCAPD2, DOT1L, ZMIZ2, PARP1, SEC16A, TMEM94, RPA1, SIPA1, GNB2, CIZ1, CDCA5

Transcription factor: SAFB (scaffold attachment factor B)
